Relations of Homo sapiens HEXIM2 in MSigDB transcription factor motif sets, through Pathway Commons

HEXIM2 has its expression controlled by CEBPB; CUX1; EGR1; EGR2; EGR3; ESR1; HNF1A; MAZ; NKX2-1; PAX4; SP1; TAL1; TCF3; TCF4; TFAP4; YY1; ZBTB14; ZEB1; ZIC1; ZIC2; ZIC3.